PD085050
Homo sapiens, Probes & Drugs

Targets (4):
- KDR (kinase insert domain receptor): biochemical pActivity 8.22
- JAK3 (Janus kinase 3): biochemical pActivity 6.48
- LCK (LCK proto-oncogene, Src family tyrosine kinase): biochemical pActivity 10.15
- MAPK14 (mitogen-activated protein kinase 14): biochemical pActivity 8.7
